Organism: Arabidopsis thaliana
Source: AGRIS AtRegNet

Confirmed direct targets, PMID 25533953 (1):
PAL4

Transcription factor: GATA19 (AT4G36620)
